Organism: Homo sapiens
Source: Harmonizome dataset GO Biological Process Annotations 2025
Set type: biological process
Association: gene-biological process associations from curated gene annotations
Measurement: association by literature curation

Genes (147):
- ADGRB1 (adhesion G protein-coupled receptor B1)
- AGAP2 (ArfGAP with GTPase domain, ankyrin repeat and PH domain 2)
- AIFM2 (AIF family member 2, ferroptosis suppressor)
- AKT1 (AKT serine/threonine kinase 1)
- APCS (amyloid P component, serum)
- APOE (apolipoprotein E)
- ATRAID (all-trans retinoic acid induced differentiation factor)
- AZIN1 (antizyme inhibitor 1)
- AZIN2 (antizyme inhibitor 2)
- BAG6 (BAG cochaperone 6)
- BTG2 (BTG anti-proliferation factor 2)
- CALR (calreticulin)
- CAPRIN1 (cell cycle associated protein 1)
- CD84 (CD84 molecule)
- CDK5 (cyclin dependent kinase 5)
- CDK5RAP3 (CDK5 regulatory subunit associated protein 3)
- CLN3 (CLN3 lysosomal/endosomal transmembrane protein, battenin)
- CLN8 (CLN8 transmembrane ER and ERGIC protein)
- CLU (clusterin)
- CNOT1 (CCR4-NOT transcription complex subunit 1)
- CNOT10 (CCR4-NOT transcription complex subunit 10)
- CNOT9 (CCR4-NOT transcription complex subunit 9)
- CPEB3 (cytoplasmic polyadenylation element binding protein 3)
- CRYAB (crystallin alpha B)
- CSNK2A2 (casein kinase 2 alpha 2)
- CST3 (cystatin C)
- CST4 (cystatin S)
- CSTA (cystatin A)
- CSTB (cystatin B)
- CYP51A1 (cytochrome P450 family 51 subfamily A member 1)
- DAB2IP (DAB2 interacting protein)
- DAPK1 (death associated protein kinase 1)
- DAPK3 (death associated protein kinase 3)
- DDX3X (DEAD-box helicase 3 X-linked)
- DDX6 (DEAD-box helicase 6)
- DHFR (dihydrofolate reductase)
- DHX36 (DEAH-box helicase 36)
- DNAJC1 (DnaJ heat shock protein family (Hsp40) member C1)
- DNAJC5 (DnaJ heat shock protein family (Hsp40) member C5)
- EDN1 (endothelin 1)
- EDNRB (endothelin receptor type B)
- EGFR (epidermal growth factor receptor)
- EIF2AK1 (eukaryotic translation initiation factor 2 alpha kinase 1)
- EIF2AK2 (eukaryotic translation initiation factor 2 alpha kinase 2)
- EIF2AK3 (eukaryotic translation initiation factor 2 alpha kinase 3)
- EIF4A3 (eukaryotic translation initiation factor 4A3)
- EIF4E2 (eukaryotic translation initiation factor 4E family member 2)
- EIF4EBP1 (eukaryotic translation initiation factor 4E binding protein 1)
- EIF4ENIF1 (eukaryotic translation initiation factor 4E nuclear import factor 1)
- ENC1 (ectodermal-neural cortex 1)
- EPHA4 (EPH receptor A4)
- EPRS1 (glutamyl-prolyl-tRNA synthetase 1)
- FLNA (filamin A)
- FLOT2 (flotillin 2)
- FMN2 (formin 2)
- FMR1 (fragile X messenger ribonucleoprotein 1)
- GAPDH (glyceraldehyde-3-phosphate dehydrogenase)
- GIGYF2 (GRB10 interacting GYF protein 2)
- GRB7 (growth factor receptor bound protein 7)
- GZMB (granzyme B)
- HDAC6 (histone deacetylase 6)
- HMGCR (3-hydroxy-3-methylglutaryl-CoA reductase)
- HSPG2 (heparan sulfate proteoglycan 2)
- IAPP (islet amyloid polypeptide)
- IFRD2 (interferon related developmental regulator 2)
- IGF2BP1 (insulin like growth factor 2 mRNA binding protein 1)
- IGF2BP2 (insulin like growth factor 2 mRNA binding protein 2)
- IGF2BP3 (insulin like growth factor 2 mRNA binding protein 3)
- IGFBP5 (insulin like growth factor binding protein 5)
- ILF3 (interleukin enhancer binding factor 3)
- INHBB (inhibin subunit beta B)
- INS (insulin)
- IRAK3 (interleukin 1 receptor associated kinase 3)
- ITGAV (integrin subunit alpha V)
- ITGB3 (integrin subunit beta 3)
- KNG1 (kininogen 1)
- LARP1 (La ribonucleoprotein 1, translational regulator)
- LDLR (low density lipoprotein receptor)
- LILRB2 (leukocyte immunoglobulin like receptor B2)
- LIN28A (lin-28 RNA binding posttranscriptional regulator A)
- LSM14A (LSM14A mRNA processing body assembly factor)
- MAD2L1 (mitotic arrest deficient 2 like 1)
- MAD2L2 (mitotic arrest deficient 2 like 2)
- MALSU1 (mitochondrial assembly of ribosomal large subunit 1)
- MDM4 (MDM4 regulator of p53)
- MRPL13 (mitochondrial ribosomal protein L13)
- NANOS1 (nanos C2HC-type zinc finger 1)
- NANOS2 (nanos C2HC-type zinc finger 2)
- NANOS3 (nanos C2HC-type zinc finger 3)
- NELL1 (neural EGFL like 1)
- NQO1 (NAD(P)H quinone dehydrogenase 1)
- OTUD6B (OTU deubiquitinase 6B)
- PAIP2 (poly(A) binding protein interacting protein 2)
- PAIP2B (poly(A) binding protein interacting protein 2B)
- PATL2 (PAT1 homolog 2)
- PCIF1 (phosphorylated CTD interacting factor 1)
- PDZD2 (PDZ domain containing 2)
- PFDN1 (prefoldin subunit 1)
- PFDN2 (prefoldin subunit 2)
- PFDN4 (prefoldin subunit 4)
- PFDN5 (prefoldin subunit 5)
- PFDN6 (prefoldin subunit 6)
- PHB1 (prohibitin 1)
- PHF20L1 (PHD finger protein 20 like 1)
- PLAT (plasminogen activator, tissue type)
- PRICKLE1 (prickle planar cell polarity protein 1)
- PRKCG (protein kinase C gamma)
- PRKCH (protein kinase C eta)
- PRNP (prion protein (Kanno blood group))
- PTX3 (pentraxin 3)
- PUS7 (pseudouridine synthase 7)
- QKI (QKI, KH domain containing RNA binding)
- RACK1 (receptor for activated C kinase 1)
- RBM4 (RNA binding motif protein 4)
- RGPD1 (RANBP2 like and GRIP domain containing 1)
- RIC1 (RIC1 partner of RAB6A GEF complex)
- RIDA (reactive intermediate imine deaminase A)
- RNF139 (ring finger protein 139)
- ROCK1 (Rho associated coiled-coil containing protein kinase 1)
- RPL13A (ribosomal protein L13a)
- RPS3 (ribosomal protein S3)
- SERBP1 (SERPINE1 mRNA binding protein 1)
- SERPINB12 (serpin family B member 12)
- SERPINB3 (serpin family B member 3)
- SERPINE2 (serpin family E member 2)
- SF3B3 (splicing factor 3b subunit 3)
- SHMT1 (serine hydroxymethyltransferase 1)
- SIRT2 (sirtuin 2)
- SNX12 (sorting nexin 12)
- SNX3 (sorting nexin 3)
- SORL1 (sortilin related receptor 1)
- SYNCRIP (synaptotagmin binding cytoplasmic RNA interacting protein)
- TIA1 (TIA1 cytotoxic granule associated RNA binding protein)
- TM4SF20 (transmembrane 4 L six family member 20)
- TOB1 (transducer of ERBB2, 1)
- TREM2 (triggering receptor expressed on myeloid cells 2)
- TRIM40 (tripartite motif containing 40)
- TRIM71 (tripartite motif containing 71)
- TTF2 (transcription termination factor 2)
- TYMS (thymidylate synthetase)
- UBXN2A (UBX domain protein 2A)
- VBP1 (VHL binding protein 1)
- WT1 (WT1 transcription factor)
- YBX1 (Y-box binding protein 1)
- ZAR1 (zygote arrest 1)
- ZAR1L (zygote arrest 1 like)
- ZNF540 (zinc finger protein 540)

Set: negative regulation of protein metabolic process
Any process that stops, prevents, or reduces the frequency, rate or extent of chemical reactions and pathways involving a protein. (Gene Ontology, GO_0051248)
Link: http://amigo.geneontology.org/amigo/term/GO:0051248
